# SLC-0111

Organism: Homo sapiens
Source: Probes & Drugs

Targets (7):
- CA1 (carbonic anhydrase 1): inhibitor; biochemical pActivity 5.29
- CA12 (carbonic anhydrase 12): inhibitor; biochemical pActivity 8.35
- CA2 (carbonic anhydrase 2): biochemical pActivity 6.02
- CA4 (carbonic anhydrase 4): biochemical pActivity 6.54
- CA7 (carbonic anhydrase 7): biochemical pActivity 5.07
- CA9 (carbonic anhydrase 9): inhibitor; biochemical pActivity 7.35
- MTCA1: biochemical pActivity 8.19
